# PC(20:2(11Z,14Z)/18:2(9Z,12Z))

Organism: Homo sapiens
Source: Harmonizome dataset HMDB Metabolites of Enzymes
Set type: metabolite
Association: protein-metabolite associations by manual literature curation
Measurement: association by literature curation

Genes (77):
ABCB4 APOA5 ARFGAP1 ATP10A ATP10B ATP10D ATP11A ATP11B ATP11C ATP8A1 ATP8A2 ATP8B1 ATP8B2 ATP8B3 ATP8B4 ATP9A BDH1 CEPT1 CHKA CHPT1 CLC LCAT LPCAT1 LPCAT2 LPCAT3
LRAT LYPLA1 LYPLA2 MOGAT2 PCTP PCYT1A PCYT1B PEBP1 PEBP4 PEMT PITPNA PITPNB PITPNM1 PITPNM2 PITPNM3 PLA2G10 PLA2G12A PLA2G12B PLA2G15 PLA2G1B PLA2G2A PLA2G2C PLA2G2D PLA2G2E PLA2G2F
PLA2G3 PLA2G4A PLA2G4B PLA2G4C PLA2G4D PLA2G4E PLA2G4F PLA2G5 PLA2G6 PLB1 PLCD3 PLD1 PLD2 PLD3 PLD4 PLD6 PLSCR1 PLSCR2 PLSCR3 PLSCR4 PLSCR5 PLTP PNPLA6 PTDSS1 SCGB1A1
SGMS1 SGMS2

Link: http://www.hmdb.ca/metabolites/HMDB08336
